Disease: Jackson-Weiss syndrome
Species: Caenorhabditis elegans
Database: Alliance of Genome Resources disease annotations
Description: A syndrome characterized by craniosynostosis, midfacial hypoplasia, and foot malformations that has material basis in heterozygous mutation in the FGFR2 gene on chromosome 10q26.13.
Identifier: DOID:0111337
Synonyms: acrocephalosyndactyly Jackson Weiss type; craniosynostosis, midfacial hypoplasia, and foot abnormalities; craniosynostosis-midfacial hypoplasia-foot abnormalities syndrome; enlarged great toes and craniofacial abnormalities; JWS
Parent terms: is a autosomal recessive disease; is a syndrome; is a craniosynostosis; is a Congenital Foot Deformities
Evidence codes: IEA electronic annotation

Associated genes (1):
- egl-15 (Myoblast growth factor receptor egl-15;receptor protein-tyrosine kinase): implicated via orthology, IEA based on FGFR1 (Hsa), FGFR2 (Hsa)
